# C2CD4C

Organism: Homo sapiens
Source: miEAA, miRTarBase mature

microRNAs (9):
- hsa-miR-4279
- hsa-miR-4428
- hsa-miR-4691-5p
- hsa-miR-5193
- hsa-miR-519d-5p
- hsa-miR-660-3p
- hsa-miR-6792-3p
- hsa-miR-6845-3p
- hsa-miR-6892-3p
